Organism: Homo sapiens
Source: miEAA, miRPathDB KEGG mature

microRNAs (37):
- hsa-miR-126-3p
- hsa-miR-6772-5p
- hsa-miR-3972
- hsa-miR-525-3p
- hsa-miR-145-5p
- hsa-miR-203a-5p
- hsa-miR-425-3p
- hsa-miR-133b
- hsa-miR-6763-3p
- hsa-miR-585-3p
- hsa-miR-29b-3p
- hsa-miR-663a
- hsa-miR-9-3p
- hsa-miR-144-5p
- hsa-miR-133a-5p
- hsa-miR-101-3p
- hsa-miR-3134
- hsa-miR-139-5p
- hsa-miR-3691-5p
- hsa-miR-29a-3p
- hsa-miR-486-5p
- hsa-miR-7706
- hsa-miR-143-3p
- hsa-miR-221-3p
- hsa-miR-422a
- hsa-miR-204-5p
- hsa-miR-155-5p
- hsa-miR-23a-3p
- hsa-miR-6759-3p
- hsa-miR-1202
- hsa-miR-124-3p
- hsa-miR-1-3p
- hsa-miR-451a
- hsa-miR-15a-3p
- hsa-miR-146a-5p
- hsa-miR-1295a
- hsa-miR-524-3p

microRNA set: Leukocyte transendothelial migration
